ASCL3 (achaete-scute family bHLH transcription factor 3)
Homo sapiens, ChEA3 tissue library, colon

Content: genes co-expressed with the factor in samples of this tissue

Co-expressed genes (300):
AC073415.2, AC004383.3, MANSC4, RP11-258C19.4, GAPDHP22, RP11-445O16.2, MTATP6P16, SMC1A, ANP32E, DDX46, RP11-810K23.7, RP11-17M15.4, KCNH7, SAFB, AL022345.7, NF1P7, RP11-810K23.10, TIMELESS, LDHB, RP11-365F18.6, RP11-536C10.20, SERBP1, MKI67, NUCLEOLIN, STXBP1,
FUBP1, HS6ST2, RP11-810K23.9, NF1P4, CCNG2P1, KPNB1, SYT9, RP11-703I16.2, PSKH2, GOLGA8K, MED15P1, RP11-21I4.3, CTD-2008P7.6, RP11-1021O19.2, POLR2KP1, MDC1, SNRNP200, RP11-156G14.6, CSAG4, RP1-149A16.16, DNMT1, MAGEA12, DBIP2, RP11-168A11.4, DPY19L2P5,
NAT10, POP1, E2F7, NXPH1, SCML2, DDX42, HNRNPK, BARHL2, DDX1, HNRNPA2B1, CLSPN, HOXC12, TPX2, HNRNPM, MTCO2P16, RRH, GPR179, LRATD2, KRT37, GTPBP4, OR4N1P, EPHA8, DLX1, SMR3B, RP11-17P16.2,
CHAF1A, NPVF, CTD-2318O12.1, RRM1, DIRAS1, RAB38, PRPF3, RP11-381E24.1, FKBP4, LRRC63, SF3B2, KNOP1P3, WDR3, COX7A2P1, HNRNPA1, RP11-551L14.7, SLC35F3, LA16C-60G3.5, MTX3, GABRQ, LYAR, PNN, HNRNPU, RPRD1A, POLR3D,
HUWE1, PRPF8, HNRNPD, EIF4G1, MCM10, TMEM183AP1, RPL18AP7, XRCC6, RP11-427P5.3, NALF2, OR2H2, FTSJ3, GTF2IP6, FAM81A, WIF1, EIF3A, RP11-475I24.1, FXYD6P2, TMEFF1, ZNF385B, EZH2, MAGEA3, INCENP, RP5-874C20.7, GTF3C1,
EXO1, SSRP1, NOP14, RP11-815I9.5, RPL39P3, HSP90AB1, FUBP3, RP11-216L13.21, WBP1LP6, ILF3, RPL23AP76, TUBB8P4, CTC-554D6.1, PLA2G12AP1, RP5-935K16.2, GLP1R, CYCSP24, KRT32, LA16C-60G3.8, HNRNPR, SART3, BMS1, CHEK2P4, FTLP12, ANKRD40,
CTAG2, MCM4, LMNB1, OXCT1, ELAVL2, ANKRD11, TUBGCP3, DSPP, FRAS1, RP11-681L4.1, AC114776.1, CDC7, MSH6, HOXC13, HOXC11, RP11-816B4.1, RFC4, LHX2, RUMY4, HMGB1P5, AC000041.8, TUB, ZC3H13, SRP68, CDC6,
SNX18P2, RP11-195E2.1, TENM2, AP000275.65, AC005255.3, AC003958.1, KRT41P, SMC3, RP11-564D11.3, HMGB2, CSAG1, SMARCC1, GNAT2, AC068134.10, SRRM1, PSMC3IP, RP11-281P11.1, RAD23B, RIMS4, CTD-2555K7.1, RP11-580J4.1, SETP17, RP13-685P2.7, BLMH, SHCBP1,
CTCF, ZWINT, ZBED2, PAICS, GINS1, NANOGNBP3, AC021106.1, MAGEA13P, AC009299.5, HUS1B, LIMS1, OR13C4, NCAPH, MTNAP1, MRM3, DAQB-331I12.15, KDM1A, RP11-50D9.4, SYNCRIP, CCNE1, CAB39P1, PPM1G, SFPQ, TMX4, EBAG9P1,
SLAIN1, CHD4, GCNT1P1, TLK2, CTD-2008P7.5, DHX38, FAM24A, CCT7, SASS6, GPATCH4, RP11-38J22.2, AC017079.3, YLPM1, RFC3, PA2G4, HSP90AA1, AC171558.1, GNL3LP1, CACYBP, KIFC1, YWHAE, PARP1, TXNRD3, RP4-734P14.4, ARHGAP11A,
AL022345.10, LRIT3, RP11-887P2.3, UBAP2L, UBE2O, KRTAP19-3, NCAPG, PPM1E, SUV39H1, AATF, RFWD3, NUDT5, RP11-423F24.3, KPNA3, GTF3C4, COX6CP1, PTPN11, PLAC8L1, BUB1B, NAA50, DDX23, MED1, DIS3L2P1, UBFD1, CIP2A,
ASPNAT, TCOF1, DCAF1, EME1, MAPRE1, TYW3, SHOX2, RPA1, MCM2, TASOR2, SUPT16H, SKA3, NKX6-1, CCT3, MCMBP, UTP18, NASP, ADCY1, IGLVIVOR22-1, POLR3G, MAGEA2, HMGXB4, IGHV3-57, CCNJ, KDM4D
